Organism: Homo sapiens
Source: Harmonizome dataset GeneSigDB Published Gene Signatures
Set type: PubMedID
Association: gene-PubMedID associations by PubMedID of publication reporting gene signature
Measurement: association by data aggregation

Genes (27):
- BHLHE40 (basic helix-loop-helix family member e40)
- BIN1 (bridging integrator 1)
- CAMK1 (calcium/calmodulin dependent protein kinase I)
- CBFB (core-binding factor subunit beta)
- COCH (cochlin)
- COPZ2 (coat protein complex I subunit zeta 2)
- DHRSX (dehydrogenase/reductase X-linked)
- EN2 (engrailed homeobox 2)
- EPHX2 (epoxide hydrolase 2)
- HLA-F (major histocompatibility complex, class I, F)
- JADE3 (jade family PHD finger 3)
- LHX6 (LIM homeobox 6)
- LOXL3 (lysyl oxidase like 3)
- LRMDA (leucine rich melanocyte differentiation associated)
- M6PR (mannose-6-phosphate receptor, cation dependent)
- MLH3 (mutL homolog 3)
- NBR1 (NBR1 autophagy cargo receptor)
- OSBP2 (oxysterol binding protein 2)
- P2RX5 (purinergic receptor P2X 5)
- SHTN1 (shootin 1)
- SYNJ2 (synaptojanin 2)
- TARDBP (TAR DNA binding protein)
- TMEM237 (transmembrane protein 237)
- TNFRSF19 (TNF receptor superfamily member 19)
- TRPC1 (transient receptor potential cation channel subfamily C member 1)
- TUBA4A (tubulin alpha 4a)
- ZNF385A (zinc finger protein 385A)

Set: 18307535-Table5
Study: PMID:18307535
Link: http://genesigdb.org/genesigdb/signaturedetail.jsp?signatureId=18307535-Table5
